Gene set: tcf3
Organism: Homo sapiens
Source: Harmonizome dataset GeneRIF Biological Term Annotations
Set type: biological term
Association: gene-biological term associations from literature-supported statements describing functions of genes
Measurement: association by literature curation
transcription factor 3. This gene encodes a member of the E protein (class I) family of helix-loop-helix transcription factors. E proteins activate transcription by binding to regulatory E-box sequences on target genes as heterodimers or homodimers, and are inhibited by heterodimerization with inhibitor of DNA-binding (class IV) helix-loop-helix proteins. E proteins play a critical role in lymphopoiesis, and the encoded protein is required for B and T lymphocyte development. Deletion of this gene or diminished activity of the encoded protein may play a role in lymphoid malignancies. This gene is also involved in several chromosomal translocations that are associated with lymphoid malignancies including pre-B-cell acute lymphoblastic leukemia (t(1;19), with PBX1), childhood leukemia (t(19;19), with TFPT) and acute leukemia (t(12;19), with ZNF384). Alternatively spliced transcript variants encoding multiple isoforms have been observed for this gene, and a pseudogene of this gene is located on the short arm of chromosome 9. [provided by RefSeq, Sep 2011] (NCBI Entrez Gene Database, 6929)

Genes (10):
TCF3 FIGLA TCF7L2 TAPBP CTNNB1 TCF7 MIR17 LEF1 HIPK2 TCF7L1
